# Molar tooth sign on MRI

Organism: Homo sapiens
Source: Human Phenotype Ontology gene annotations

An abnormal appearance of the midbrain in axial magnetic resonance imaging in which the elongated superior cerebellar peduncles give the midbrain an appearance reminiscent of a molar or wisdom tooth.

Genes with this phenotype in their diseases (40):
- AHI1 (Abelson helper integration site 1): Joubert syndrome with ocular anomaly (ORPHA:220493, very frequent); Joubert syndrome 3 (OMIM:608629)
- ARL13B (ARF like GTPase 13B): Joubert syndrome 8 (OMIM:612291, 5/5)
- ARL3 (ARF like GTPase 3): Joubert syndrome 35 (OMIM:618161, 4/4)
- ARMC9 (armadillo repeat containing 9): Joubert syndrome 30 (OMIM:617622, 11/11)
- B9D1 (B9 domain containing 1): Joubert syndrome 27 (OMIM:617120, 2/2)
- B9D2 (B9 domain containing 2): Meckel syndrome, type 10 (OMIM:614175)
- C2CD3 (C2 domain containing 3 centriole elongation regulator): Orofaciodigital syndrome type 14 (ORPHA:434179, frequent); orofaciodigital syndrome type 14 (OMIM:615948, 1/2)
- CC2D2A (coiled-coil and C2 domain containing 2A): Joubert syndrome 9 (OMIM:612285, 20/20); COACH Syndrome 2 (OMIM:619111, 1/1); Joubert syndrome with oculorenal defect (ORPHA:2318, very frequent)
- CEP104 (centrosomal protein 104): Joubert syndrome 25 (OMIM:616781, 3/3)
- CEP120 (centrosomal protein 120): Joubert syndrome with ocular anomaly (ORPHA:220493, very frequent); short-rib thoracic dysplasia 13 with or without polydactyly (OMIM:616300); Joubert syndrome 31 (OMIM:617761, 4/4)
- CEP290 (centrosomal protein 290): Joubert syndrome 5 (OMIM:610188, 9/9); Meckel syndrome 4 (OMIM:611134, occasional); Joubert syndrome with oculorenal defect (ORPHA:2318, very frequent)
- CEP41 (centrosomal protein 41): Joubert syndrome 15 (OMIM:614464, 4/4); Joubert syndrome with ocular anomaly (ORPHA:220493, very frequent)
- CPLANE1 (ciliogenesis and planar polarity effector complex subunit 1): orofaciodigital syndrome type 6 (OMIM:277170, 12/12); Orofaciodigital syndrome type 6 (ORPHA:2754, frequent); Joubert syndrome 17 (OMIM:614615, 9/9)
- CSPP1 (centrosome and spindle pole associated protein 1): Joubert syndrome with Jeune asphyxiating thoracic dystrophy (ORPHA:397715, frequent)
- EXOC2 (exocyst complex component 2): neurodevelopmental disorder with dysmorphic facies and cerebellar hypoplasia (OMIM:619306, 1/3)
- FAM149B1 (family with sequence similarity 149 member B1): Joubert syndrome 36 (OMIM:618763, 2/4); Orofaciodigital syndrome type 6 (ORPHA:2754, frequent)
- IFT74 (intraflagellar transport 74): Joubert syndrome 40 (OMIM:619582, 5/5)
- INPP5E (inositol polyphosphate-5-phosphatase E): Joubert syndrome 1 (OMIM:213300, 7/7); Joubert syndrome with ocular anomaly (ORPHA:220493, very frequent)
- KIAA0586 (KIAA0586): Joubert syndrome with Jeune asphyxiating thoracic dystrophy (ORPHA:397715, frequent); short-rib thoracic dysplasia 14 with polydactyly (OMIM:616546, 5/5)
- KIAA0753 (KIAA0753): Joubert syndrome 38 (OMIM:619476, 2/2); short-rib thoracic dysplasia 21 without polydactyly (OMIM:619479, 2/5); Orofaciodigital syndrome type 6 (ORPHA:2754, frequent); 1 more
- KIF7 (kinesin family member 7): hydrolethalus syndrome 2 (OMIM:614120, 1/1); Orofaciodigital syndrome type 6 (ORPHA:2754, frequent); Macrocephaly with Multiple Epiphyseal Dysplasia and Distinctive Facies (OMIM:607131, 5/5); 1 more
- MKS1 (MKS transition zone complex subunit 1): Joubert syndrome with ocular anomaly (ORPHA:220493, very frequent); Joubert syndrome 28 (OMIM:617121, 2/2); Meckel syndrome, type 1 (OMIM:249000, 2/2)
- NPHP1 (nephrocystin 1): Joubert syndrome with renal defect (OMIM:609583); Joubert syndrome with renal defect (ORPHA:220497, very frequent)
- OFD1 (OFD1 centriole and centriolar satellite protein): Joubert syndrome 10 (OMIM:300804, 3/3); Orofaciodigital syndrome type 6 (ORPHA:2754, frequent)
- PDE6D (phosphodiesterase 6D): Orofaciodigital syndrome type 6 (ORPHA:2754, frequent); Joubert syndrome 22 (OMIM:615665, 11/11)
- PIBF1 (progesterone immunomodulatory binding factor 1): Joubert syndrome 33 (OMIM:617767, 3/5)
- RPGRIP1L (RPGRIP1 like): COACH Syndrome 3 (OMIM:619113, 2/2); Joubert syndrome with renal defect (ORPHA:220497, very frequent); Joubert syndrome 7 (OMIM:611560, 5/6)
- SUFU (SUFU negative regulator of hedgehog signaling): Joubert syndrome 32 (OMIM:617757, 4/4)
- TCTN1 (tectonic family member 1): Joubert syndrome 13 (OMIM:614173, 2/2)
- TCTN3 (tectonic family member 3): Orofaciodigital syndrome type 6 (ORPHA:2754, frequent); Joubert syndrome 18 (OMIM:614815, 4/8)
- TMEM107 (transmembrane protein 107): Meckel syndrome 13 (OMIM:617562)
- TMEM138 (transmembrane protein 138): Joubert syndrome 16 (OMIM:614465, 12/12); Joubert syndrome with oculorenal defect (ORPHA:2318, very frequent)
- TMEM216 (transmembrane protein 216): Joubert syndrome 2 (OMIM:608091, 13/13); Joubert syndrome with oculorenal defect (ORPHA:2318, very frequent); Orofaciodigital syndrome type 6 (ORPHA:2754, frequent)
- TMEM218 (transmembrane protein 218): Joubert syndrome 39 (OMIM:619562, 2/8)
- TMEM231 (transmembrane protein 231): Joubert syndrome with oculorenal defect (ORPHA:2318, very frequent); Orofaciodigital syndrome type 6 (ORPHA:2754, frequent); Joubert syndrome 20 (OMIM:614970, 3/3)
- TMEM237 (transmembrane protein 237): Joubert syndrome 14 (OMIM:614424, 9/19); Joubert syndrome with renal defect (ORPHA:220497, very frequent); Joubert syndrome with oculorenal defect (ORPHA:2318, very frequent)
- TMEM67 (transmembrane protein 67): COACH syndrome 1 (OMIM:216360, 10/12); Joubert syndrome 6 (OMIM:610688, 2/4)
- TOGARAM1 (TOG array regulator of axonemal microtubules 1): Joubert syndrome 37 (OMIM:619185, 4/5)
- TOPORS (TOP1 binding arginine/serine rich protein, E3 ubiquitin ligase): Orofaciodigital syndrome type 6 (ORPHA:2754, frequent)
- ZNF423 (zinc finger protein 423): Joubert syndrome with oculorenal defect (ORPHA:2318, very frequent)

Genes in whose patients this phenotype was looked for and not seen (1):
- TMEM107 : orofaciodigital syndrome 16 (OMIM:617563, 0/1)

Identifier: HP:0002419
Synonyms: Molar tooth sign; Molar tooth sign on brain imaging; Molar tooth sign on imaging
Parent terms: is a Abnormal midbrain morphology
